Organism: Homo sapiens
Source: Enrichr library DepMap WG CRISPR Screens Sanger CellLines 2019
Set type: genes whose CRISPR knockout reduces the fitness of a cancer cell line
Resource: https://depmap.org/

Genes (645):
DDN, OXSM, ATAD2, RTEL1, EIF2B1, GTF2IRD2B, DUSP12, CIT, CPSF4, ANTXRL, CCDC144A, CAMSAP3, EPCAM, CACNA2D1, EXTL3, NDRG3, PLA2G4B, FTCD, FH, ANLN, ERCC6-PGBD3, PYURF, BAZ1B, GLUD2, CERS2,
SIRAL1, PRCC, NDOR1, AUTS2, NPC1L1, ANKRD18A, CTXN1, FASN, RAB41, H2BC26, COX19, RHCE, RPP25L, GET4, GRN, UQCR10, FAAP20, GNG5, PCK2, CLASRP, ZNF443, FAM25A, CYTH1, TCEAL3, MESP2,
KRTAP4-8, NSMCE3, ACKR4, PRDM1, OTUD1, WRAP73, DYNLT1, COQ4, ADAM32, LCE3D, DNM3, AVPR1A, MOCS3, BUD13, ZRSR2, USP15, SACK1D, MIPEP, BRINP2, MCMBP, MRPS16, NDUFB4, PDSS2, PPP2R3C, EHMT2,
SLC25A41, ATP5ME, C12orf75, DDX28, OSTC, ETNK1, INTS10, HOXC13, LIMS4, ARF6, WDR46, NOSIP, MRPL55, ELP6, MRPL35, ALG13, ORMDL2, PTPMT1, VARS2, MRPL23, ATP1B3, VCX2, NPHP3, KIF1A, NDUFA8,
ARRB1, EEFSEC, ADAM2, SCYL3, SOD2, STARD6, PML, CD164, ORM1, EXOSC10, PPCS, CWF19L2, CMTR1, RMI2, YY1, DENND5A, SDHAF3, NDUFV2, H2AC20, MRPS26, NDUFC2, TBCC, FANCI, KRT86, ARHGAP24,
PDXP, TUBG2, CCDC43, AK3, WNT6, ARID2, GAPDH, MRPL41, PCBD2, PPP2CA, PSMF1, CEP55, SART1, MANSC4, LARP1B, FDPS, TAF6L, AP3S1, PHGR1, ATP11B, F8A3, NDUFS3, PCDH10, RRAGA, RPS6KA2,
STEEP1, CEP44, RCOR2, SDHD, EIF3H, FARS2, MRPL46, PRDX4, CNGA1, SMARCA4, XCL1, AMY1B, RPRD2, EEF1AKMT2, TRIM72, FSD1L, FFAR4, PIH1D2, LRRK2, MIXL1, MTAP, MAGEA2, ZDHHC20, ETFRF1, PPP5C,
NOL4L, HSCB, HSF1, PTPRD, TTF2, NAE1, H2AC18, NUMA1, PURB, SLC35A1, CMC2, PPIL1, FXN, FAAP24, DUSP14, ATAD5, ATP10A, ATP5PB, WDR55, EEF2KMT, TRAPPC13, GADD45GIP1, ACTB, DDX51, CRYAB,
COXFA4, SPCS1, MRPL4, GAR1, PTMA, LSM14A, MRPS31, BTAF1, XRCC3, MPHOSPH8, MOS, WBP1, TELO2, DDX11, ATP5F1B, AK4, DCPH1, CARD16, CA5A, HOXD12, MEIOC, EML5, DNMT1, H4C16, EP400,
BTBD8, ISCA2, ARMC10, GPR176, MRPL9, FBXO17, KCNJ9, BSPH1, ROMO1, PIM1, NDUFB7, TMEM126B, HS6ST2, EIF3L, IGDCC4, CORT, RWDD4, DHRSX, EVI5, ATP5F1C, INTS12, ANKRD31, LDB1, UROD, CYCS,
AKAP9, MBTPS2, ZNHIT6, IQCJ-SCHIP1, DCUN1D1, DRD5, CCDC112, MYO1G, EFNA3, ANKRD6, KLHDC8A, CTPS1, OIP5, UTP23, VRK1, ZMAT2, EXOC2, ACOT2, NDUFS8, ATP6V0D2, NKAIN3, VWCE, TMEM178A, BAMBI, DCTN4,
ZFC3H1, DPAGT1, MYCN, NAF1, NDUFA11, RTL8B, PIN4, NDUFAB1, SNX13, NAA38, GPX4, AQP12B, FAM50A, GTF2H4, TK1, SLC30A9, SCARF1, CDK6, IREB2, KIF3A, LRRC37A3, ADAM10, CAD, TIMM22, MRPL57,
IFNW1, MVD, NDUFAF5, FRMD7, ZC3H4, COX18, PLEKHA8, CCNL1, NDUFS2, MRPL43, SLC4A7, IBA57, NDUFS1, HSPD1, KIFBP, ATP5PF, MAPKAPK5, HNRNPA1, TRIM37, BRMS1L, RBM48, CEBPD, SRP72, IPPK, PCDHGC3,
SETD1B, BTF3L4, TRA2B, ITGA11, UBC, SUCLA2, CNOT1, DNAJC6, NDUFB10, SYCP1, UBA6, HSPE1-MOB4, MTO1, NDUFB1, LHFPL4, ALAS2, SCAF1, FBXO9, EXOC1, FNTB, MAGED4, NDUFA2, PRAC1, RILP, CADM4,
SOX11, EBF2, EPM2AIP1, PKP4, H3C11, ARFRP1, DNAAF5, VHL, PRKRA, DHX33, IPO7, ELF1, SRF, ORC3, TIMM29, FTSJ3, TWNK, IPCEF1, PCDHB11, GTF2H2, UQCRC1, QSOX2, IDI1, DNAJC19, ZBED11,
RSPH9, MAGEB5, NDUFAF8, ARHGEF5, FOXM1, RANBP9, MSANTD2, PKD2, ACVR2B, FAM13B, METTL17, KIF14, MRPS30, PDCD6IP, MRPS28, HPCAL1, PCGF1, ARHGAP30, ZMAT5, NPEPPS, ITPK1, CEACAM6, TMEM258, KCNH5, NXF2,
HUWE1, NBAS, LIAS, ARL11, MECR, DIS3, CYTH3, MAST2, PSG11, LACTB, WDR83, GTF3C4, MED12, NDUFS7, PCGF5, PIKFYVE, SURF6, COQ2, MRPL28, YARS2, ISCA1, ATP13A1, PZP, CCDC86, BMP10,
NECTIN4, ADAMDEC1, BAG4, C2orf68, MMGT1, CTU2, PPAT, TYMS, FANCL, NAA25, OSBP, INTS5, NDE1, GABPB1, PNISR, TSLIG2, AARD, SDHB, AASDHPPT, FIS1, UQCRC2, LCE2B, HDX, CEP350, EGF,
DDX55, RGPD1, CD5L, WDR48, HRK, COX6B1, ATL2, MRPS35, BPTF, NKAIN2, ANXA8L1, RIMBP3B, XRN1, WFS1, DMAC1, DHCR24, IGLON5, MARS2, SOX30, H3C15, HOXA9, TFB2M, PHOX2B, MLLT1, COQ3,
NCKAP5L, MTG2, ATM, MRPL58, PGAM1, TSC22D2, ENPP3, RFC1, BCL2L12, ERCC6L, PRP4K, KAT6A, ANKRD34B, BORCS5, THUMPD2, MRPL53, MRPS18B, CCDC160, AARS2, RGPD2, MRPL21, ASIC1, NOMO1, PFN4, CLK3,
THAP11, ZNF404, ORC5, COG1, PSMD8, UBE2N, PPP1R15B, GTF2H3, GZF1, MRPS25, MRPS27, SMG8, MDM2, NPBWR2, AGTPBP1, H2AB3, GLRX5, MTIF3, H2AC12, TFAM, ACOT9, KDM5C, MED29, EMX2, HNRNPA2B1,
MRPS24, XRCC2, NRAS, LIN54, CANT1, RFPL4A, NDUFA13, MAP4K4, MMS19, HOXA6, MED24, SLC39A10, ABHD15, LRRC17, GLMN, CACNG6, RPGRIP1L, LTB4R, RBM34, MRPL17, HOXC9, OGDH, SCO2, PMVK, LOC101059918,
INIP, AGPAT1, IQCB1, CXXC1, CCDC117, RNF168, ATP5PO, TIMM23, POLR2M, EAPP, DDX42, METAP1, GNB1L, DNAJC9, DNLZ, NUAK2, TRMT61A, MTIF2, SDHAF1, NDUFA6, EXOSC1, PROB1, ANGPTL5, APC, TSEN2,
RPS19BP1, NDUFAF4, MRPL38, RRH, MTFMT, CLHC1, NELFA, MRPS11, ANGPTL3, NOTCH2NLA, SFMBT1, ZNF92, TAF5, ZNF212, PAICS, SMG7, GOT2, ACAD9, MORC3, LRIG1, H2AC7, SLX4, SNAPIN, ACIN1, PCM1,
RTCB, ZNF208, FECH, ZBTB34, PSMC5, MLST8, COG3, FASTKD4, PIK3R1, ACO2, FCER1A, ELP2, CLEC11A, UMPS, CCNC, SHB, KRTAP4-6, RPUSD4, CENPT, MRPL24, IRS2, SAP130, ENPP1, MRPL47, PELO,
CARS2, LIG1, ASH2L, SUMO2, ZNF236, CHCHD1, EIF4G1, DLK1, FBXO25, GBP1, MRPS34, PRCP, RAD9A, MSTO1, INTS15, FDXR, IGF1R, UBE2D1, ASCL1, HOXD13

Set: SJNB-13
